CCR7 (Homo sapiens): relations recorded in curated interaction databases

CCR7 interacts with CCL19 (DIP/BioGRID/HPRD) [PMID 9153236, 9507024]; CCL21 (IntAct/DIP/HPRD) [PMID 9507024, 10488147, 21172016]; CCR10 (HPRD) [PMID 10706668]; CD247 (IntAct) [PMID 22922463]; CD3E (IntAct) [PMID 22922463]; KIF14 (BioGRID) [PMID 31586073]; ZMIZ1 (BioGRID) [PMID 26522984].